Set: alpha-naphthoflavone
Species: Homo sapiens
Database: Harmonizome dataset CTD Gene-Chemical Interactions
Description: An extended flavonoid resulting from the formal fusion of a benzene ring with the h side of flavone. A synthetic compound, it is an inhibitor of aromatase (EC 1.14.14.14). (Chemical Entities of Biological Interest Ontology, CHEBI_76995)
Link: http://ctdbase.org/detail.go?type=chem&acc=C011512
Set type: chemical
Association: gene-chemical associations by manual literature curation
Measurement: association by literature curation

Genes (56):
PTK2 PPARA TNF FOXO3 FGF2 AR HMGCR CYP2C9 VDR PGR CDKN1A MMP9 NQO1 IL1B KLK3 CASP8 DUSP5 ESR1 RB1 BRCA1 MTOR NR2F1 TP53 CYP19A1 AHR
JUN PRKCB MYOG CYP1A1 CASP9 STAT5B IL10 MYC CASP3 CYP3A4 LHCGR ARNT CAT EGLN1 RACK1 CDC25C CYP11B1 RELA CYP1A2 FSHR CDKN1B CDK1 EGFR IGFBP4 CYP1B1
MAPK1 NFATC1 ESRRA MAPK3 CYP2J2 VEGFA
